Set: Mixed connective tissue disease
Species: Homo sapiens
Database: Enrichr library Rare Diseases AutoRIF Gene Lists
Set type: genes associated with a disease
Resource: https://amp.pharm.mssm.edu/geneshot/

Genes (111):
- BCR (BCR activator of RhoGEF and GTPase)
- CD4 (CD4 molecule)
- ADM (adrenomedullin)
- HNRNPA2B1 (heterogeneous nuclear ribonucleoprotein A2/B1)
- MYC (MYC proto-oncogene, bHLH transcription factor)
- CIC (capicua transcriptional repressor)
- SRC (SRC proto-oncogene, non-receptor tyrosine kinase)
- CAPS (calcyphosine)
- KY (kyphoscoliosis peptidase)
- CD34 (CD34 molecule)
- PAH (phenylalanine hydroxylase)
- TNF (tumor necrosis factor)
- GPI (glucose-6-phosphate isomerase)
- HLA-DQB1 (major histocompatibility complex, class II, DQ beta 1)
- COL18A1 (collagen type XVIII alpha 1 chain)
- HGF (hepatocyte growth factor)
- EXOSC10 (exosome component 10)
- SNRPN (small nuclear ribonucleoprotein polypeptide N)
- PIP (prolactin induced protein)
- CX3CR1 (C-X3-C motif chemokine receptor 1)
- MAL (mal, T cell differentiation protein (MAL blood group))
- FBN1 (fibrillin 1)
- ITCH (itchy E3 ubiquitin protein ligase)
- ACE (angiotensin I converting enzyme)
- CD5 (CD5 molecule)
- HLA-DRB5 (major histocompatibility complex, class II, DR beta 5)
- SNRPB (small nuclear ribonucleoprotein polypeptides B and B1)
- C4A (complement C4A (Chido/Rodgers blood group))
- RHO (rhodopsin)
- PML (PML nuclear body scaffold)
- VEGFA (vascular endothelial growth factor A)
- CEACAM5 (CEA cell adhesion molecule 5)
- REN (renin)
- APOA1 (apolipoprotein A1)
- XRCC6 (X-ray repair cross complementing 6)
- AGA (aspartylglucosaminidase)
- ICAM1 (intercellular adhesion molecule 1)
- PON1 (paraoxonase 1)
- SNRPF (small nuclear ribonucleoprotein polypeptide F)
- CD68 (CD68 molecule)
- RPL7 (ribosomal protein L7)
- CD28 (CD28 molecule)
- HLA-DRB4 (major histocompatibility complex, class II, DR beta 4)
- SNRNP35 (small nuclear ribonucleoprotein U11/U12 subunit 35)
- PAM (peptidylglycine alpha-amidating monooxygenase)
- CHIA (chitinase acidic)
- CCN2 (cellular communication network factor 2)
- AARD (alanine and arginine rich domain containing protein)
- PTS (6-pyruvoyltetrahydropterin synthase)
- AIP (AHR interacting HSP90 co-chaperone)
- HLA-B (major histocompatibility complex, class I, B)
- CD14 (CD14 molecule)
- BMPR2 (bone morphogenetic protein receptor type 2)
- ACR (acrosin)
- CR1 (complement C3b/C4b receptor 1 (Knops blood group))
- PVR (PVR cell adhesion molecule)
- ADAMTS13 (ADAM metallopeptidase with thrombospondin type 1 motif 13)
- CD80 (CD80 molecule)
- FGF23 (fibroblast growth factor 23)
- PALM (paralemmin)
- TG (thyroglobulin)
- AQP4 (aquaporin 4)
- CRP (C-reactive protein)
- GPT (glutamic--pyruvic transaminase)
- TPO (thyroid peroxidase)
- COL11A2 (collagen type XI alpha 2 chain)
- TSHR (thyroid stimulating hormone receptor)
- PSIP1 (PC4 and SRSF1 interacting protein 1)
- FOXP3 (forkhead box P3)
- SNRPD3 (small nuclear ribonucleoprotein D3 polypeptide)
- SCD (stearoyl-CoA desaturase)
- CAD (carbamoyl-phosphate synthetase 2, aspartate transcarbamylase, and dihydroorotase)
- NUP62 (nucleoporin 62)
- HMGN2 (high mobility group nucleosomal binding domain 2)
- RO60 (Ro60, Y RNA binding protein)
- APC (APC regulator of Wnt signaling pathway)
- FLT3 (fms related receptor tyrosine kinase 3)
- CASQ1 (calsequestrin 1)
- MPO (myeloperoxidase)
- AIRE (autoimmune regulator)
- PTH (parathyroid hormone)
- SSB (small RNA binding exonuclease protection factor La)
- CD19 (CD19 molecule)
- TGFB1 (transforming growth factor beta 1)
- KIT (KIT proto-oncogene, receptor tyrosine kinase)
- FASLG (Fas ligand)
- VWF (von Willebrand factor)
- DSG3 (desmoglein 3)
- FAS (Fas cell surface death receptor)
- DST (dystonin)
- SNRNP70 (small nuclear ribonucleoprotein U1 subunit 70)
- C4B (complement C4B (Chido/Rodgers blood group))
- IL10 (interleukin 10)
- C2 (complement C2)
- SACS (sacsin molecular chaperone)
- C3 (complement C3)
- TTPA (alpha tocopherol transfer protein)
- PCNA (proliferating cell nuclear antigen)
- DSG1 (desmoglein 1)
- GAL (galanin and GMAP prepropeptide)
- BAD (BCL2 associated agonist of cell death)
- KL (klotho)
- HLA-DRB1 (major histocompatibility complex, class II, DR beta 1)
- DR1 (down-regulator of transcription 1)
- VIP (vasoactive intestinal peptide)
- TNFSF13B (TNF superfamily member 13b)
- CD40 (CD40 molecule)
- IL17C (interleukin 17C)
- INHA (inhibin subunit alpha)
- HLA-A (major histocompatibility complex, class I, A)
- HP (haptoglobin)
